GO term: manganese ion transmembrane transporter activity
Species: Pseudomonas aeruginosa PAO1
Database: Gene Ontology annotations
Description: Enables the transfer of manganese (Mn) ions from one side of a membrane to the other.
Identifier: GO:0005384
Parent terms: is a transition metal ion transmembrane transporter activity
Aspect: molecular function
Evidence codes: IBA biological aspect of ancestor; IEA electronic annotation

Genes annotated directly (3):
- PA0809 (divalent metal cation transporter MntH): enables, IBA
- PA3851 (hypothetical protein): enables, IEA
- PA2910 (manganese efflux pump MntP): enables, IBA; IEA
